Gene list: PMC8268371-12885 2021 8511 MOESM1 ESM.xlsx-ETCC-010 down-ETCC-010 Genes Underexpressed Compared To MCF10A P-Value 0 05
Species: Homo sapiens
Database: Enrichr library Rummagene signatures
Study: PMC8268371
Set type: gene sets mined from supplementary tables of open-access papers
Resource: https://rummagene.com/

Labelled down (234):
ARL4D, IGSF3, NIPAL2, LRIG1, PRKX, SYNE2, MEIS1, SERPINB2, SLC7A5, RALGAPA2, FEM1B, ERBB3, PRKY, TRERF1, SOX4, ZBTB44, LRP1, TXNIP, SVIL, PLD2, SC5D, TGFBR3, EPHX2, ROR1, MYO6,
TMEM63B, CERS6, ROBO1, PER1, RIPK4, ABCB6, FOXO3, IRX2, RAB4A, ELMO3, CCNG1, TNFRSF10B, ELK4, IL6R, GALNT3, KCTD3, SEC14L2, OSBPL5, HELZ, KLHL24, DMKN, MT2A, SLC39A6, PPTC7, RABGGTA,
PTK2B, LOX, FADS2, ITPKB, ZBED6, KCNIP3, TRIM35, TSPYL2, SLC30A1, PTPN6, NNMT, DSEL, AHNAK2, RGS2, GBP2, C3, TPD52L1, GBP3, NEO1, SNAI2, PLXNB1, GLS2, LPAR6, ARL15, PTPN13,
KRT10, RCOR3, PAPLN, LAMC2, RIOK3, RPUSD4, DOP1A, EFNB1, SNN, KCNN4, EPB41L5, NUPR1, RHOD, SOX15, SLC37A2, SERINC2, PLEKHG4, MIOS, GM2A, COQ8A, DSG2, ASS1, PIK3IP1, DAB2IP, TNFRSF10D,
CELSR2, MOCOS, ZNF185, DIXDC1, BTG1, CD109, ABLIM3, PRRG4, LIMK2, GRINA, CARD6, INKA2, DLG5, ITPKC, PLEKHG5, SLC22A23, RIN2, SMYD2, CYB5A, ZMAT3, UBXN2B, KLF13, IGSF9B, FKBP5, MECOM,
PLXNA2, MSLN, TAGLN, DUSP1, DMD, TGFBI, PNRC1, RRM2B, CCNG2, TACC2, SH3YL1, MOCS1, TNFRSF10A, TMOD2, MR1, TENT5B, RNF144B, SLC22A5, LLGL2, FAM241A, CYB5R1, PCMTD1, SDC3, HMGCR, KIAA1217,
MT1X, TYMP, TNFRSF10C, MDM2, NOTCH1, CDON, EPHB3, EMP1, KCNK1, PEX6, KLF3, ARHGAP32, NAPRT, PARD6G, LDLRAD3, PTGFRN, ABHD5, DGKA, TMEM64, DSC3, GBP1, FOSL2, GNAO1, DCAF6, LAMA3,
DTX4, ALDH7A1, HADHB, ELF1, SLC9A9, ABCC2, KLF5, VGLL3, DUSP10, SIK1, DSE, ZNF395, STX6, EPB41L4A, KCTD12, CREBRF, NDRG1, PTPN14, GAB1, F11R, FRRS1, ITM2B, TOR1AIP2, CREG1, LMBRD1,
KRT8, MFSD2A, S100A2, BCL2L11, PERP, MINDY1, COBLL1, NCK2, RREB1, ACSL1, PDCD4, RETSAT, TP53INP1, KDM5B, HIPK3, TRPS1, CDC42SE2, CMKLR2, H1-0, STON2, MPZL1, PPP1R13L, RC3H1, LTB4R, IRX5,
NFIA, JUP, TACSTD2, PPARGC1B, ARAP2, DDIT4, EFEMP1, MROH6, SFRP1
